Organism: Homo sapiens
Source: miEAA, miRTarBase mature

microRNAs (25):
hsa-miR-4264, hsa-miR-4263, hsa-miR-6758-3p, hsa-miR-646, hsa-miR-4762-5p, hsa-miR-16-5p, hsa-miR-548z, hsa-miR-548ac, hsa-miR-34a-5p, hsa-miR-548bb-3p, hsa-miR-615-3p, hsa-miR-8065, hsa-miR-186-5p, hsa-miR-1276, hsa-miR-3154, hsa-miR-548d-3p, hsa-miR-27b-3p, hsa-miR-7515, hsa-miR-548h-3p, hsa-miR-4797-3p, hsa-miR-6716-5p, hsa-miR-26b-3p, hsa-miR-4496, hsa-miR-4668-5p, hsa-miR-4790-3p

microRNA set: PRR3
